# Hbp1 (high mobility group box transcription factor 1)

Organism: Mus musculus
Source: TFLink, small-scale evidence

Targets (2):
- Myod1 (myogenic differentiation 1): inferred by curator [TRRUST]; PMID 9671483, 29087512
- Myog (myogenin): inferred by curator [TRRUST]; PMID 9671483, 29087512
